# Zfp281 (zinc finger protein 281)

Organism: Mus musculus
Source: ChIP-Atlas target genes
Method: ChIP-seq peaks within 1 kb of the transcription start site, averaged over public experiments; at most 1,000 genes are listed

Genes ranked by mean peak score (1000):
Ube2i, Sumo3, Spred3, Ggn, Nup153, Zfat, Hdac2, Srrm2, Tmem203, Ndor1, Oga, Pkm, Phf13, Zc3h11a, Zbed6, Abi2, Sde2, Pdgfc, Tbl1xr1, Ubr5, Sertad3, Chd3, Nfyc, Pip4p2, Kmt2a,
St3gal2, Gatad2b, Dnajb12, Map2k7, Insr, Cltc, Fbxl20, Asxl1, Mdm4, Tut4, Nedd4, Dclre1b, Ap4b1, Foxh1, Mzf1, Abhd10, Ube4b, Pcbp1, Lrch4, Rmi1, Hnrnpk, Bmpr1a, Pafah1b2, Arnt, Tgif1,
Wbp4, Elf1, Hnrnpa2b1, Uba2, Kmt2b, H4c12, Srek1, Eif4a1, Hnrnph1, Dhx9, Cfl1, Zfp1, Hmga1, Mta3, Rhbdd3, Ewsr1, Scd2, Zfp513, Arl15, Yeats2, Alkbh5, Psmg1, Sec14l1, Cfap44, Spry2,
Srsf2, Mfsd11, Hnrnpa3, Znrf1, H3f3a, Yap1, Luc7l2, Odc1, Tet3, Hnrnpr, Csrnp1, Slc10a7, Rbmxl1, Rsrp1, Gpx1, Zfp768, Ccdc126, Ptpru, Hbp1, Susd6, Pcbp4, Ddx5, Cep95, Eef1a1, Hmga1b,
Rcc2, Ubb, Morf4l1, Cdk12, Nr2f6, Smpd3, Igf2bp3, Rnh1, Srsf1, Mapkapk2, Ap1g1, Setd2, Hdlbp, Samd1, Bcar1, U2af1l4, Psenen, Dag1, Idh1, Prkrip1, Hsd17b11, Dnai4, Mier1, Cops3, Rbm38,
Zmynd19, Mga, H4c11, Lhx4, Rtn2, Hnrnpl, Syn1, Phf21a, Ftl1, Kmt2c, Tmem38b, Pfdn1, Shoc2, Bbip1, Necab2, Glul, Cecr2, Rundc3a, Hspa8, Bdnf, Erf, Ube2g1, Actr1b, Ndufab1, Usp9x,
Fzd7, Hnrnpdl, Prpf40a, Arl6ip6, Unc13a, Rpia, Itm2c, Ndufa13, Msl2, Rhobtb3, Kat6b, H4c9, Brpf1, Tomt, Lamtor1, Atxn7l2, Pcbp2, Msra, Tssk6, Zfp687, Kat6a, Zfp628, Gm20346, Cic, Inppl1,
Pbld2, Hnrnph3, Ccne1, Tbkbp1, Pcif1, Egln2, Ephb4, Cbx3, Orc4, Mbd5, Mageb3, Ctdspl2, Cdkn2a, Zbtb26, Rabgap1, Srsf10, Kidins220, Inpp5f, Dynll2, Ubqln1, Etv1, Setdb1, Myh10, Eif4b, Atxn2l,
Srp72, Tlk2, Mcf2l, Aff4, Pias3, Rbm39, Dgkh, Khdrbs1, Rassf7, Lmntd2, 4833439L19Rik, Bclaf1, Wsb2, Hps5, Gtf2h1, Tnik, Ube2q1, Mif, Ccne2, Eif5a, Zfp740, Cpz, Tmem106b, Ing1, Fbxo11,
Pou5f1, Pbx3, Enkd1, 4933405L10Rik, Septin2, Marchf7, Dynlt2a2, Dynlt2a3, Ppm1a, Crem, C2cd2l, Pnpla6, Ino80c, Qrich1, Rsl1d1, Pfkm, Gtf2ird1, Xpo1, Capzb, Ube2d3, Sntb2, Zbtb2, Bcl9, Mrpl34, Fam53c,
Irf2bpl, Csrp1, Acaa2, Tmem9, Suz12, Zfhx3, Rbm4b, Pogz, Ubxn7, Ptbp1, Zbtb4, Atp2c2, En2, Cdkn1a, Tcte3, Zfp280d, Msantd3, Ptma, Mllt1, Zfp24, Slc3a2, Rel, Tbl1x, Kpna2, Epb41,
Ubap2l, Ltap1, Smarca4, Rptor, Zfp964, Trim71, Kdm3a, Arid3b, Rac1, Rad23b, Rfx1, Hmgb1, Brd2, Tuba1b, Mylip, Baz1b, Hsp90ab1, Ms4a4d, Jund, Derpc, Chtf8, Srrt, Tcea3, Gtf2a1, Zbtb37,
Tnrc6a, Sp1, E2f8, Hacd1, Tmem165, Ntaq1, Ints9, Hmbox1, Myorg, Tti1, Rprd1b, Hnrnpab, Ermardl2, Msi2, Mrps23, Septin7, Ddx50, Pwwp2b, Fut9, Fam13b, Map3k12, Tmem63b, Mrpl14, Hspa9, Aars1,
Ppig, Slc39a4, Pafah1b1, Atxn7l3, Sall4, Zc3h6, Rnf214, Pcsk7, Has3, Senp8, Myo9a, Ermard, Specc1, Aldh18a1, Nabp2, Psip1, Msrb2, Lta4h, Nfrkb, Hoxa4, Ctdsp2, Eif5, Pafah1b3, Usp34, Utp4,
Slc25a12, Dot1l, Uspl1, Tspan4, Cacna1h, Ermardl1, Entrep3, Rab28, Upf2, Mllt10, Arhgap35, Kank1, Casp8ap2, Klf16, H2-DMa, Ramac, Memo1, Ctxn1, Sall1, Ppp2r2a, Calm2, Chfr, Hddc3, Thoc6, Hcfc1r1,
Csk, Marchf6, Ccdc71, Trim28, Tsen54, Caskin2, Fblim1, Rasl2-9, H4c2, Crlf3, Cep41, Mllt6, Elmo3, Kctd9, Cdca2, Ubap2, Gpr45, Brip1, Eif3h, Tfrc, Trim23, Trappc13, Shld3, Foxj2, Mier2,
Pnrc1, Ppp6r3, Kif7, Esyt2, Kdm4a, Bcam, Ypel3, Rev1, 2010003K11Rik, Galk2, Cops2, Arhgap8, Il11, Rubcn, Fyttd1, Vmp1, Ptrh2, Jakmip2, Tsku, Tmem39b, Wiz, Lpp, Cdkl3, Mpped2, Pim1,
Rab3ip, Gmeb2, Snap47, Jmjd4, Ran, Ezh2, Ube2l3, Srpk2, Utp18, Mbtd1, Zfp467, Caprin1, Ube2r2, Fam168a, Gse1, Otub1, Maz, Csde1, Osbpl1a, Rbm25, Lcorl, Ccar2, Ep300, Slc25a53, Gabarapl2,
Dusp22, Smndc1, Tob1, Zfp654, Ptpn9, Six5, Uck2, Usp22, Usp40, Rab40c, Cggbp1, Dnajc7, Tfdp2, Klhdc8b, Lsm12, Cyb5r4, Gprc5c, Dusp1, Ythdf2, Ano6, Fam120c, Hip1, Cst3, Apbb1, Gpr19,
Hnrnpd, Mea1, Klhdc3, Park7, Cyrib, Slc35a4, Apbb3, Wasf1, Cdc40, Ilf3, Fjx1, Rnf2, Rbm14, Gm21992, Phf21b, Med21, Cbx5, Usp44, Alms1, Med13, Tfg, Tbck, Sav1, Aimp1, Myadml2,
Adi1, Ugp2, Rnf24, Ints6, Eif4e, Trmt10c, Trim35, Atf1, Dgka, Sbf2, Oplah, Arhgap11a, Tnrc6c, Kcnb1, Dedd, Cyp4x1, Mapk1ip1l, Atp5mc3, Stau1, Il17b, Snrpd3, Gucd1, Rufy2, Ywhae, Vangl2,
Nrf1, Wwc2, Ssh2, Phf23, Trim12c, Nol3, Elf2, Matr3, Senp1, Csnk1d, Lap3, Stard6, 4930503L19Rik, Rhob, Senp7, Trim59, Fxr1, Oaz1, Phax, Desi2, Aldh7a1, Ctif, Hmgxb4, Nbn, Hic2,
Dnajc6, Fignl1, Gapdh, Sumo2, Dap3, Tvp23a, Vdac1, Slc35a5, Atg3, Septin3, Notch3, Taf4, Gtf2ird2, Peak1, Hmg20a, Foxo1, Mbd6, Ebag9, Pla2g10, Ccdc194, Zfand3, Prr7, Ptprz1, Ldb1, Inpp4b,
Stip1, Nrep, Hspa4, Pgm1, Sema4c, Pknox1, Scg3, Nck2, Shroom3, Pik3r3, Isoc2a, Eml4, Fam222b, Pprc1, Klhl9, Letm2, Wdhd1, Socs4, Tmem208, Fbxl9, Wrn, Purg, Lin28a, Kansl1, Akap13,
Sbno1, Kras, Stx5a, Tex54, Dipk1a, Top2b, Bmf, Gsk3b, Wdr13, Cdkn2b, Abl2, Adcy8, Krtcap3, Wdr6, Zfp609, Ube2c, Rnf145, Bcl7b, E2f3, Polr2a, Micall1, Hnrnpf, Kmt5a, Ankrd40, Pmf1,
Zfp275, Zfp3, Atg10, Mrpl10, Lrrc46, Trim8, Rad23a, Rnf5, Ybx1, Trps1, Spindoc, Rsbn1, Palld, Dcdc2a, Son, Slc25a23, Pabpc1, Sart1, Prkd3, Herpud1, Cox20, Stxbp2, Slc25a3, Tead2, Bcl7a,
Ythdf3, Tecr, Lonp2, Mapk8ip2, Smc4, Ift80, Dbi, 3110009E18Rik, Nfkbil1, Atp6v1g2, Abcf2, Tgfbr3, Zfp219, Rev3l, Tsc22d1, Lrrc42, Ift25, Fsd1, Ly6e, Igsf9, Thbs3, Mtx1, Csad, Repin1, Eif4g1,
Ccdc71l, Fermt2, Msh6, Ldlrad4, Fbxo15, Mdm2, Morc2a, Usp35, Kctd21, Ppp1r13b, H2-T24, Gripap1, Sil1, Nup50, Mdk, Aftph, Thrap3, 2410137M14Rik, Tra2b, Rhoq, Ahi1, Rab1a, Kpnb1, Ttc5, Smarcc1,
Gmfb, Zfp608, Rnf6, Alad, Psmc2, Dnajc2, Mrpl23, Cdca7l, Sptan1, Yars1, S100pbp, Ppard, Zscan2, Nacc1, Itpka, Kbtbd3, Aasdhppt, Sh3glb1, Unkl, Ralgps2, Homer3, Dlgap3, Neo1, Abcb7, Fa2h,
Ppp2ca, Vasp, Etv6, H2-M3, Prkce, Pald1, Col5a1, Zfp710, Mbd2, Leng8, Kcp, Tbpl1, Mapk7, Mrtfa, Tdp2, Acot13, St7, Cldn6, Plekhg2, Fam163b, Sall2, Prrc2a, Hcfc2, Phf7, Bap1,
Fabp3, Sult5a1, Slc66a2, Midn, Prkaca, Setd3, Ccnk, Rnf111, Rab1b, Rb1cc1, Ess2, Prkar1b, Dnaaf5, Phlda3, Socs5, Fus, Trmt1, Ksr2, Cul3, Ncaph2, Lmf2, Slc39a1, Tpt1, Plec, Yy1,
Gab1, Cbx1, Mbtps1, Wwtr1, Zfp62, Nrros, Tgif2, Vipas39, Ahsa1, Hmgn2, Tmem88, Tjp2, Zcchc24, Gas1, Thoc2, Ube2z, Nf2, Zfp512b, Nufip2, Ywhag, Mov10, Med7, Eif4e2, Slc16a9, Gimap9,
Trap1a, Cadm1, Rcor1, Atp7b, Alg11, Adgrv1, Dennd1b, Sema4d, Agpat4, Pcm1, Aak1, Slc4a3, Qki, Zbtb12, Slc25a4, Ssbp3, Fam169b, Zbtb8os, Rbbp4, Lasp1, Fbxo47, Cxadr, Slc37a2, Zmynd8, Adamts3,
Phyh, Cluh, Rell2, Vsir, Abhd8, Sphk2, Usp32, Gtf2i, Mrgpre, Ncoa2, Pou2f1, Dmap1, Dipk1c, Smarca1, Slc25a5, U2af2, Tzmp1, Rab4a, Pcnt, Maml2, Jarid2, Gpbp1, Soat2, Zbtb11, N4bp2l2,
Nutf2, Clock, Psd2, Spink2, Ndst1, Lrrn2, Ablim1, Styxl2, Cdk17, Cdc42ep5, Fam117a, Pum2, Arhgef25, Paip1, Baz2a, Kpna3, Elovl6, Scaf8, Srsf9, Eloc, Fchsd2, Malsu1, Srcin1, Asb7, Magel2,
Rab5b, Gtf3c1, Katnip, Cacna1a, Tmem26, Itgav, Dync1li2, Jade2, Zfp553, Ctsc, Ttc9, Mlycd, Unc79, Cdc42ep4, Mybl1, Rap2c, Fut7, Picalm, Raver1, Dusp16, Pkdcc, Cdk6, Magi3, Tab1, Plin3,
Itm2b, Brd10, Hps1, Erc1, Phf20, Actl6b, Ppdpf, Vps37a, Cnot7, Ntn1, Atxn2, Ndrg2, Enah, Nfic, Zfyve1, Rem2, Gid4, Igdcc3, Fasn, Dcaf15, Larp1, Lrfn5, Sox2, Large1, Nfia,
Strbp, Spink10, Fbxo38, Piwil2, Acsl6, Ubqln2, Herc2, Zmynd12, Ppcs, Zbtb17, Acvr2b, Def8, Clic4, Med12l, Bcl9l, Sim1, Hvcn1, Igsf23, Fabp7, Usp47, Sh3bp1, Prkag2, Mkx, Zfp787, Opa3,
Rcor2, Pde9a, Cdc42se2, Sp3, Satb1, Hspa2, Cacna1c, Adissp, Sin3a, Ybx2, Tcf25, Tbce, Sh2b3, Sgk3, Tex50, Clcn4, Kat2b, B3galt4, Spint2, Ankrd10, Trip10, Ptpn12, Cdk9, Zfp788, Faf2,
Map3k1, Lpar1, Camk2g, Whrn, Slc15a1, Ing2, Msl1, Senp3, Lamp1, Bcl2l11, Susd3, Pcolce, Hand2, Ggact, Pth1r, Atad2b, Grcc10, Rab10, Bag6, Dcaf6, Sp8, Nectin2, Trim6, Runx1, Gpr21
